# BW-A78U

Organism: Homo sapiens
Source: Probes & Drugs

Targets (6):
- PDE3B (phosphodiesterase 3B): biochemical pActivity 4.46
- PDE4A (phosphodiesterase 4A): biochemical pActivity 5.7
- PDE4B (phosphodiesterase 4B): biochemical pActivity 5.7
- PDE4C (phosphodiesterase 4C): biochemical pActivity 5.7
- PDE4D (phosphodiesterase 4D): biochemical pActivity 5.7
- PDE5A (phosphodiesterase 5A): biochemical pActivity 5.19
